Relations of Homo sapiens CCM2L in curated interaction databases, through Pathway Commons

CCM2L interacts with CAMK2B (IntAct/BioGRID) [PMID 25416956, 32296183]; GRB2 (IntAct) [PMID 12577067]; MYC (IntAct) [PMID 21150319]; PBX4 (IntAct/BioGRID) [PMID 32296183]; PLEKHA4 (BioGRID) [PMID 31091453]; PSMB1 (IntAct/BioGRID) [PMID 32296183]; USE1 (IntAct/BioGRID) [PMID 32296183].